# CEBPZ (CCAAT enhancer binding protein zeta)

Organism: Homo sapiens
Source: ChEA3 tissue library, breast
Content: genes co-expressed with the factor in samples of this tissue

Co-expressed genes (300):
WDR43, NOC3L, ABCE1, ASNSD1, NOL10, TAF1B, DDX21, TRMT10C, HSPD1, TFAM, CHAC2, MMADHC, OBI1, RARS1, LRPPRC, BCCIP, PSMD14, CCT4, ALKBH8, NUDCD1, NUP54, PPAT, MCMBP, ETF1, FASTKD2,
TCP1, NOP58, POLR1B, PAK1IP1, TRMT61B, MSH2, SLC25A32, NIPA2, NPM1, DHX9, NFXL1, GTPBP4, GPN1, AASDHPPT, BORA, PRMT3, SMARCA5, FASTKD3, TXNDC9, CCT8, COPB1, BMS1, TTC27, MTIF2, CSNK1G3,
TRMT11, GLMN, SMC3, WDR3, SSB, PRPF40A, EIF2S1, CIP2A, NANP, NAA50, PNO1, VRK1, TTK, LRRC40, XRCC5, UTP15, TAF4B, SMIM13, ZUP1, CHUK, NUP153, RBM27, DDX50, ARHGAP11A, SELENOI,
HNRNPR, NAA15, MSH6, BUB1B, RMP64, FANCB, CWC22, WDCP, CENPQ, CUL5, NUSAP1, DNA2, HSF2, KIF20B, LTV1, XRN2, CUL2, NUP58, RNGTT, PHF5A, CACYBP, ZMYM1, EIF5, RLIG1, METAP1,
GLRX3, DCUN1D5, PDSS1, HSPA14, OSBPL11, COPS2, PLK4, POLR3B, SMC2, WDHD1, DDX20, NKRF, ABRAXAS2, MRPL19, CPSF3, CDC7, GTF2H1, TAF1A, CHORDC1, ERCC6L, TARS1, LARP4, RPE, UBA2, TFB2M,
HSPH1, ZNF845, SASS6, RPAP3, GEMIN5, TSN, DNAAF2, KIF23, RAN, MSANTD4, DEPDC1B, DLGAP5, MRPL50, DHX15, MAK16, FANCM, DENR, GART, RAD51AP1, PRIM2, RAD18, KNSTRN, CSE1L, SUV39H2, MAD2L1,
DCAF13, DUXAP8, DBF4, ZNF184, KPNA3, SMARCAD1, SUCLA2, CCT5, DLAT, CCDC138, STRN, BRIX1, MED21, NUFIP1, CEP55, KIF11, MRPL1, NCAPH, EIF4A1, DEK, SMIM15, NUCLEOLIN, NEDD1, BTBD10, AFG3L2,
TOPBP1, PUS7, C5orf34, C2orf69, API5, NOLC1, PRPF4, RFC3, HEATR1, GMNN, TAF5, NUP88, RINT1, CDK1, RRM1, BRMS1L, PPP1CC, NCAPG, AFG2B, PPID, SPRTN, MRPL39, TMEM243, BLM, PAQR3,
KIF18A, SRFBP1, LTN1, ORC3, MRPS31P4, SMN2, DDIAS, AHCTF1, NIP7, AL022067.1, EIF3E, IPO7, ZNF146, SRP72, URB2, SOCS4, NUP35, PRIM1, NDUFAF7, HSP90AB1, PSMA1, DDX3X, CDC23, UCHL5, ZW10,
NUP160, R3HCC1L, G3BP1, RWDD4, EED, ZNF770, BUB1, NDC1, USP1, WAPL, MNAT1, CLP1, TOE1, VTA1, PPP4R2, CYRIB, MASTL, SPAST, HASPIN, FBXO28, SDHD, DDX18, MAIP1, NIF3L1, TRMT10A,
ADNP2, NRBF2, TIGD2, DSCC1, SRPK1, SDAD1, XRCC4, PSMC6, ICE1, CARNMT1, RPP40, PI4K2B, WASHC4, CKAP2, VBP1, CUL3, NUP205, HNRNPLL, CCNA2, HSPE1-MOB4, SNRNP40, ANAPC10, TRUB1, MTMR6, KATNA1,
PARG, RAD54B, CCDC59, SLC35F2, IMMT, NOL11, RBM12, GLO1, AL109923.1, ZNF614, ZC3H15, KIF14, NUDT15, SET, PGM2, YES1, SYNCRIP, PTPN11, TRA2B, YRDC, ATP13A3, RSL24D1, PLRG1, FIGNL1, EIF2A
